Gene list: MP_INCREASED_EPIDIDYMAL_FAT_PAD_WEIGHT
Species: Mus musculus
Database: MSigDB 2026.2.Mm, Mammalian Phenotype Ontology
Description: greater than average weight of the encapsulated adipose tissue associated with the epididymis
Exact source: MP:0009288

Members (33):
- Acer1 (alkaline ceramidase 1)
- Agtrap (angiotensin II, type I receptor-associated protein)
- Ank2 (ankyrin 2, brain)
- Atp5if1 (ATP synthase inhibitory factor subunit 1)
- Bbs12 (Bardet-Biedl syndrome 12)
- Brd2 (bromodomain containing 2)
- Cspg4 (chondroitin sulfate proteoglycan 4)
- Cyp4x1 (cytochrome P450, family 4, subfamily x, polypeptide 1)
- Esr1 (estrogen receptor 1 (alpha))
- Fabp2 (fatty acid binding protein 2, intestinal)
- Fhip2b (FHF complex subunit HOOK interacting protein 2B)
- Gpr61 (G protein-coupled receptor 61)
- Hdc (histidine decarboxylase)
- Htr2c (5-hydroxytryptamine (serotonin) receptor 2C)
- Kdm3a (lysine (K)-specific demethylase 3A)
- Kmt2b (lysine (K)-specific methyltransferase 2B)
- Mapk8 (mitogen-activated protein kinase 8)
- Ncor2 (nuclear receptor co-repressor 2)
- Npffr2 (neuropeptide FF receptor 2)
- Npy1r (neuropeptide Y receptor Y1)
- Npy6r (neuropeptide Y receptor Y6)
- Osmr (oncostatin M receptor)
- Pik3c2g (phosphatidylinositol-4-phosphate 3-kinase catalytic subunit type 2 gamma)
- Plekhn1 (pleckstrin homology domain containing N1)
- Prlh (prolactin releasing hormone)
- Prmt7 (protein arginine N-methyltransferase 7)
- Selenov (selenoprotein V)
- Serpina12 (serine (or cysteine) peptidase inhibitor, clade A (alpha-1 antiproteinase, antitrypsin), member 12)
- Serpina3c (serine (or cysteine) peptidase inhibitor, clade A, member 3C)
- Tbc1d4 (TBC1 domain family, member 4)
- Thra (thyroid hormone receptor alpha)
- Tlr5 (toll-like receptor 5)
- Wdr13 (WD repeat domain 13)
